Organism: Homo sapiens
Source: miEAA, NPInter mature

microRNAs (26):
- hsa-miR-103a-2-5p
- hsa-miR-107
- hsa-miR-1224-3p
- hsa-miR-1248
- hsa-miR-1291
- hsa-miR-132-3p
- hsa-miR-133a-3p
- hsa-miR-133b
- hsa-miR-199a-5p
- hsa-miR-199b-5p
- hsa-miR-2113
- hsa-miR-212-5p
- hsa-miR-214-3p
- hsa-miR-219a-2-3p
- hsa-miR-3129-5p
- hsa-miR-3148
- hsa-miR-365a-3p
- hsa-miR-365b-3p
- hsa-miR-4271
- hsa-miR-483-3p
- hsa-miR-511-5p
- hsa-miR-518a-3p
- hsa-miR-527
- hsa-miR-583
- hsa-miR-608
- hsa-miR-644a

microRNA set: ADCY6
